Organism: Drosophila melanogaster
Source: GTRD 18.06
Method: at least one ChIP-seq meta-cluster of the factor in the promoter, -1000 to +100 bp from the transcription start site

Bound genes (223):
Act5C Adck1 Adk2 alc Alg3 Art3 asRNA:CR44512 asRNA:CR45804 asRNA:CR45928 Atat bark bcd bgcn Boot Brf bves CenG1A CG10338 CG10383 CG10413 CG11247 CG1142 CG11857 CG12194 CG12643
CG1275 CG12929 CG12935 CG13016 CG13018 CG13390 CG13501 CG13896 CG13921 CG14100 CG14434 CG14762 CG14965 CG15390 CG1607 CG17294 CG17778 CG17896 CG1792 CG18549 CG1888 CG2930 CG2993 CG3104 CG31145
CG31789 CG32115 CG32767 CG33169 CG33170 CG33792 CG3609 CG4294 CG44286 CG5098 CG5757 CG6345 CG6966 CG7737 CG7841 CG7943 CG8079 CG8132 CG8306 CG8320 CG8788 CG9004 CG9147 CG9399 CHMP2B
cpo DCTN3-p24 dnc ds DUBAI Dus2 E23 eIF1 eIF2Bbeta eIF6 elm Elp5 EMC6 Ent2 FBgn0037010 FBgn0259704 FBgn0259705 FBgn0260441 Fbw5 Fbxl4 Fer1HCH Fer2LCH Fkbp14 fok goe
GstE13 Hexo2 HmgZ Hmt4-20 Hr96 Hsp83 InR jp Kah Kank Kap-alpha3 l(1)G0320 l(2)gd1 lncRNA:CR31044 lncRNA:CR31840 lncRNA:CR42794 lncRNA:CR44810 lncRNA:CR44895 lncRNA:CR44966 lncRNA:CR45643 lncRNA:CR45668 Lon Mad magu MED27
MED30 MFS10 mir-4981 mir-9378 Mkk4 Mnat9 moody Mppe mRpL23 mRpL41 mRpS10 mRpS23 mrt Msp300 mtSSB muskelin Nelf-E ninaG NK7.1 Nubp2 Nup37 nxf4 org-1 papi PAPLA1
pds5 Pex11ab ph-p Pi3K21B PIG-F Polr2F Polr2H Ptpmeg2 px Rbsn-5 rdgC Regnase-1 Reps Rev1 Ripalpha RluA-1 Rme-8 RpL14 RpL17 RpL22 RpL24 RpL28 RpL31 RpL32 RpL34b
RpL7 RpS16 RpS21 RpS27 RpS28b RpS4 Rtnl1 scaRNA:MeU5-C46 sds22 sgll Shc sick SkpA SLIRP2 snoRNA:Me28S-A774a snoRNA:Me28S-A774b snoRNA:Me28S-A982a snoRNA:Me28S-G2173 snoRNA:Me28S-G3255a snoRNA:Or-aca5 snoRNA:Or-CD11a snoRNA:Or-CD11b snoRNA:Or-CD11c snoRNA:Psi28S-1175a snoRNA:Psi28S-1232
snoRNA:Psi28S-2949 snoRNA:Psi28S-3327a snoRNA:U49:66Da snoRNA:U49:66Db Son Sox14 sp3 Sptz Stt3A tank Tcs5 Tmem18 Toll-7 TRAM Trmt6 Trp1 Ugalt Uhg4 Vha100-2 yin yps Z600 zf30C

Factor: Atf3 (Activating transcription factor 3)
